familial hypobetalipoproteinemia 2
Xenopus tropicalis, Alliance of Genome Resources disease annotations

A hypobetalipoproteinemia that has material basis in homozygous or compound heterozygous mutation in the ANGPTL3 gene on chromosome 1p31.

Identifier: DOID:0111061
Synonyms: ANGPTL3-RELATED CONDITION; Fhbl2; Hypobetalipoproteinemia, familial, 2; HYPOLIPIDEMIA, FAMILIAL, COMBINED
Parent terms: is a hypobetalipoproteinemia
Evidence codes: IEA electronic annotation

Associated genes (2):
- angptl3 (angiopoietin like 3): implicated via orthology, IEA based on ANGPTL3 (Hsa)
- apob (apolipoprotein B): implicated via orthology, IEA based on Apob (Mmu)
